HLFA
Homo sapiens, Harmonizome dataset CCLE Cell Line Gene Expression Profiles

disease: epidermoid carcinoma (Cell Line Ontology, CLO_0003783)

Set type: cell line
Association: gene-cell line associations by differential expression of gene across cell lines
Measurement: gene expression by microarray

High expression (240):
ADAMTS8, PDE5A, MAGI2-AS3, DSEL, LRRN4CL, CASS4, CHRM2, ARID5B, NABP1, LPAR1, TNFRSF11B, PSG4, CTSC, GJD3, MUSK, TRPA1, TCF21, ZEB1, ACVRL1, MRGPRF, SGIP1, ATP13A3, NEXN-AS1, WNT16, SVEP1,
GSTM5, BDKRB1, TWSG1, INMT, DCN, VAMP4, CCL8, NTF3, CSDC2, OR10A3, LOC100506175, ANGPT1, DIPK1A, IL6ST, MAP10, GLRX, NCKAP5, FOXF1, HEBP1, ANO4, PAMR1, MAP1A, PRKG2, GABARAPL1, FRMPD4,
BDKRB2, NEXN, HCFC2, ADH1B, CCL11, DDX6, SLC39A13, ARSK, ZFAND5, ARSJ, CDC42EP2, SGSH, GAS6, NKAIN3, DENND2A, HERC4, SMIM43, PCDH18, LAMA2, DNAH10, USP53, TPM2, LCE2B, OR5K1, SCN9A,
MICU3, SH2D5, ANKRD35, NID2, RGCC, FGF7, TMTC1, CPED1, VAMP5, MGAT1, DNAJC13, PLEKHO2, PCDHGA10, RND3, IL12A, ANO10, TRHDE, LINC02875, MMP19, IRAG1, RAB3B, FOXF2, IGFBP5, RTL8C, STAMBPL1,
WNT5B, KCNE1, HERC3, SAMD4A, FBLN5, HSD17B2, SPON2, ZFPM2, DAB2, DYNC1LI1, EVI5, RSU1, RGMB, TRPC6, F2RL2, MASP1, NFASC, PDCD1LG2, UPP2, FGF5, CSGALNACT2, PVR, PLPP3, CAMK2N1, LOC728392,
STX12, ACTG2, HGF, PODN, LHFPL6, EPAS1, RAD23B, POU1F1, PLA2G5, DUSP14, ADH5, MGARP, SFRP1, VCL, SAR1A, SNX12, SRY, MAP3K5, GBP3, EVA1B, BDNF-AS, SNTB2, FAM162B, RNASE11, LRRC17,
SEC22B, TMEM119, GALNT5, SCFD2, MGAT5, RECK, TMEM47, ZRANB1, LYPD1, TSLP, LAYN, NIPAL3, ETHE1, CEMIP, CLMP, FILIP1L, GALNT15, EPG5, GLRA2, SEPTIN11, CHN1, CARD16, DAPK3, MCFD2, MAN1A2,
GSG1, RRAS2, C7, SLC4A4, LMOD1, ERVW-1, ANKRD13A, LBH, ADAMTS5, CCBE1, MR1, TBX5, ZFP36, ADAMTS1, GLT8D2, COX7A1, PEAR1, ILK, SECISBP2L, NDUFC2, QSOX1, HDIP1, POLR2L, KCNU1, HOXB-AS3,
SMURF2, DKK3, CD248, OSR1, SGCD, CCDC107, P2RY4, SKIC3, GIT2, SCP2, TSLIG3A, MPHOSPH6, WFDC1, TEK, DDIT4L, NLRP10, LOC148709, CFAP299, TCF12, PDGFRA, GPR37, FGF4, KCTD21, DRAM1, PALLD,
PAPSS2, PHACTR2, CCDC80, ABCC4, TWIST2, ARMC9, SYDE1, TSC22D2, ADM, NFIX, SPATA9, TNFRSF19, LTBP1, EFEMP2, LAPTM4A

Low expression (358):
LOC440434, SACK1C, FAM47B, GGT6, LOC284600, POU2F3, SEMA6B, IQCC, ICMT-DT, PTTG2, TMC1, TNNI1, LOC285768, LOC286177, CRHR1, UPB1, SNHG7, OR10A4, HMGB3P1, NARF, GAS2, NHEG1, RPS6KA1, PILRB, LILRP2,
DGKB, KDM3A, AHCY, PICK1, MYCNOS, CEP95, TICRR, PLVAP, CSTL1, ATP8B3, FGG, NOL4, IGSF22, SLC25A41, IGHV3-9, PTPRCAP, CAMP, ZIC5, DKFZP586I1420, STAC3, HK3, SPATA31E1, ZNF653, ZNF395, INSL6,
PP12719, LINC02210, STAB2, RASSF7, TCF20, PLA2G1B, GKN1, SH2B2, TTC23L, KIAA0319, MMAB, USP21, AFDN, SPACA3, CEP85, NAT8B, SYCP2L, KRT73, STK31, LILRA2, PACSIN1, RCC2, TMPRSS4, AMER3, CELA1,
NR2C2AP, LOC100507316, RCE1, NKX6-1, TET3, ASPDH, NRF1, DGKD, PMP2, DICER1-AS1, CATSPER2, PDK3, SLC25A10, RLF, KCNJ12, SAPCD2, SOX14, SPEF1, PNMT, RNF126P1, SLC13A2, TEX55, C2orf15, TRPV6, DDX11,
BCOR, WFDC5, PAN2, ENTREP2, OSBPL7, KRT3, PCDHA10, TMEM86B, CREB3L4, SS18L1, RPRD1B, TFEC, GRIA4, ZBED3, ZNF696, PLEKHH3, ZBTB5, LIPI, CACNA1G, GUCA1B, MYRF, RRN3P3, CEP131, PAQR9, ZSCAN2,
RMND5A, ASTN2, SRRM5, L2HGDH, TNFRSF11A, N4BP2, ANKMY1, PAX1, GGCT, IGLV1-40, FAM110A, POU3F2, POLA1, USP37, BEST4, C2orf72, SNHG20, SI, LOC100287896, KIF1A, DCAF4L1, MCM8, ZNF766, KCNQ4, DTNB,
SPEN, QRICH2, RNF44, ADAM8, AKAP1, GTPBP3, LOC253044, KCNG3, TBX1, ACTR5, GLTPD2, WDR62, APOL4, FAAP100, ZNF335, KCNK7, TMEM79, NFATC3, YDJC, MIF4GD, ANKRD13B, FKBP4, ERG, MTFP1, CNOT3,
HMGB3, CTCF, CBX3P2, ZFHX2, MAP4K1, PAQR4, LAGE3, PIK3C2B, STK26, ZNRF2, SCT, LOC100507599, PRIM1, FRAT2, ATP1A1-AS1, SIK1, LOC283038, C1QA, ZMYND8, NKRF, KIFC2, CAPS, XKR4, ALPI, LAMC3,
FUCA1, KREMEN2, RAD54L, SRSF6, CLBA1, MYO19, MAST1, PCDHB8, DRC10, POC5, LOC100287576, AARS2, PIGA, GRIK1-AS1, NRAD1, PNPLA1, SNTN, AP5B1, OGDHL, TONSL, NOTCH1, KCNAB3, ZBTB8B, PRUNE1, TCOF1,
DBF4B, DENND6A, ISM1, TCAP, PP14571, NXT1, PRDM15, KLHL31, MYBL2, CEP152, DENND11, OTOGL, SNAP91, CRYBG2, PGLYRP2, BRCA1, EPN3, HYKK, WNT8A, CFAP418, TIMELESS, CEMP1, XKR6, C8G, MAPK8IP2,
POLR2A, ZNF768, ARR3, RECQL4, FER1L6-AS1, NEDD4L, ITGB3BP, PCDH11X, POLG2, IGFN1, SYP, KCNIP3, PAXX, TESMIN, RBM15, ZC3H8, SLC22A6, LYZ, IMMT, LOC554206, RFC5, NPHS1, ZNF473, EMX2OS, ISG20L2,
TTI1, CDH9, USP26, C14orf93, KIF21A, C19orf81, TRDC, REM1, PLEKHA7, XPO5, WNT7B, CMIP, WFDC9, FOXA2, ESPL1, PSMG3, LRP2BP, SP6, EPB41, ALKBH2, TTLL13, IFT140, RNPS1, AOAH, IGLV3-25,
BEND3, PKDREJ, DCLRE1A, NPHP4, MARCO, SFRP5, ADAMTS13, BLM, GRIN3B, KAT2A, THOC6, NFAM1, PRKACG, CEP250, DDX18, PRM3, AKAIN1, APRT, ZNF41, ASF1B, MAPK15, SCNN1G, ITGA2B, ANKLE1, BUB1B,
TMEM51-AS1, RTN4RL1, LOC143188, HAUS5, S100A14, CNOT6, TTF1, CACNG7, ADNP, CDH23, DPT, RDH16, TMEM52, YTHDF1, CPA5, KRI1, LOC100506469, PALB2, DNAJB8, SKAP1, IZUMO4, IGHV1-46, ALDH3A1, LINC00314, ZBTB48,
TEDC2, U2SURP, ARRDC2, TBC1D31, WNK3, FGD5, SLC9A3-OT1, KIAA0087
